Gene list: Angioma
Species: Homo sapiens
Database: Harmonizome dataset DisGeNET Gene-Disease Associations
Link: https://www.disgenet.org/browser/0/1/0/C1959588
Set type: disease
Association: gene-disease associations curated from genetic association studies
Measurement: genetic association by data aggregation from genome-wide association and other genetic association studies

Genes (19):
- ACTB (actin beta)
- BCL2 (BCL2 apoptosis regulator)
- BRK1 (BRICK1 subunit of SCAR/WAVE actin nucleating complex)
- CCM2 (CCM2 scaffold protein)
- CFLAR (CASP8 and FADD like apoptosis regulator)
- EPHB2 (EPH receptor B2)
- IDH1 (isocitrate dehydrogenase (NADP(+)) 1)
- IDH2 (isocitrate dehydrogenase (NADP(+)) 2)
- KRIT1 (KRIT1 ankyrin repeat containing)
- MAPK1 (mitogen-activated protein kinase 1)
- MAPK8 (mitogen-activated protein kinase 8)
- PDCD10 (programmed cell death 10)
- PTEN (phosphatase and tensin homolog)
- ROCK2 (Rho associated coiled-coil containing protein kinase 2)
- SUCNR1 (succinate receptor 1)
- VEGFA (vascular endothelial growth factor A)
- VHL (von Hippel-Lindau tumor suppressor)
- VHLL (VHL like)
- YAP1 (Yes1 associated transcriptional regulator)
